# Frank-Ter Haar syndrome ORPHA:137834

Organism: Homo sapiens
Source: Enrichr library Orphanet Augmented 2021
Set type: genes associated with a disease
Resource: http://www.orphadata.org/

Genes (101):
ADCY6 AHNAK2 AMOTL2 ANTXR1 APP ARHGEF17 ASAP2 BCAR1 CAMSAP2 CASKIN2 CCN1 CCND1 CD276 CDC42BPB CDR2L CEP170B CHST3 CNOT12 COL4A1 COL4A2 COL6A1 CTNNA1 CTNND1 CTTNBP2NL CYFIP1
DAB2IP DAG1 DENND2B DLG5 DOCK1 DPYSL3 DZIP1L EGFR ENAH EPB41L1 EPHA2 FAT1 FERMT2 FJX1 FKBP10 FKBP9 FMNL2 FSTL1 GLI3 GNA11 GNG12 GPC1 GPR161 HTRA1 ITGAV
ITGB5 KIRREL1 KITLG LAMB1 LAMB2 LAMC1 LRP4 MEIS3 MYO1B NAV2 NCS1 NECTIN2 NES NIBAN2 NOTCH3 NUAK1 NXN PALLD PARVA PCGF2 PLS3 PPIC PTGFRN PTPN21 PTPRF
PTPRU RAI14 RAPH1 RASAL2 RBFOX2 RHBDF1 RND3 RUSC2 SASH1 SCARA3 SDC3 SEPTIN10 SH3BP4 SH3PXD2B SH3RF1 SMARCA1 SNX33 SNX7 SYDE1 TANC1 TBC1D16 TEAD1 TJP1 UNC13B UNC5B
YAP1
